Organism: Homo sapiens
Source: Alliance of Genome Resources disease annotations
Evidence codes: IAGP association of genotype and phenotype

Associated genes (1):
- PIGS (phosphatidylinositol glycan anchor biosynthesis class S): implicated, IAGP

Disease: developmental and epileptic encephalopathy 95
A developmental and epileptic encephalopathy characterized by severely impaired global development, hypotonia, weakness, ataxia, coarse facial features, and intractable seizures that has material basis in homozygous or compound heterozygous mutation in the PIGS gene on chromosome 17q11.
Identifier: DOID:0070382
Synonyms: DEE95; early infantile epileptic encephalopathy 95; glycosylphosphatidylinositol biosynthesis defect 18; GPIBD18; GPI biosynthesis defect-18; PIGS-RELATED CONDITION
Parent terms: is a autosomal recessive disease; is a developmental and epileptic encephalopathy; is a Glycosylphosphatidylinositol Deficiency
